Organism: Xenopus tropicalis
Source: Gene Ontology annotations
Aspect: biological process
Evidence codes: IBA biological aspect of ancestor

Genes annotated directly (1):
- svip (small VCP/p97-interacting protein): involved in, IBA

GO term: negative regulation of retrograde protein transport, ER to cytosol
Any process that stops, prevents or reduces the frequency, rate or extent of retrograde protein transport, ER to cytosol.
Identifier: GO:1904153
Synonyms: down regulation of protein dislocation from ER; down regulation of retrograde protein transport, endoplasmic reticulum to cytosol; down regulation of retrograde protein transport, ER to cytosol; down-regulation of protein dislocation from ER; down-regulation of retrograde protein transport, endoplasmic reticulum to cytosol; down-regulation of retrograde protein transport, ER to cytosol
Parent terms: is a negative regulation of protein transport; is a regulation of retrograde protein transport, ER to cytosol
Regulates: negatively regulates retrograde protein transport, ER to cytosol
